Kinase: MAP2K3 (mitogen-activated protein kinase kinase 3)
Organism: Homo sapiens
Source: KEA3, HIPPIE library
Content: binding partners from HIPPIE

Interacting proteins (123):
- PAK1 (p21 (RAC1) activated kinase 1)
- CD70 (CD70 molecule)
- DVL1 (dishevelled segment polarity protein 1)
- SMAD7 (SMAD family member 7)
- DIMT1 (DIM1 rRNA methyltransferase and ribosome maturation factor)
- AKT1 (AKT serine/threonine kinase 1)
- TAOK1 (TAO kinase 1)
- CDK6 (cyclin dependent kinase 6)
- ARAF (A-Raf proto-oncogene, serine/threonine kinase)
- TES (testin LIM domain protein)
- MET (MET proto-oncogene, receptor tyrosine kinase)
- MATN2 (matrilin 2)
- CD44 (CD44 molecule (IN blood group))
- DCTN1 (dynactin subunit 1)
- MICAL2 (microtubule associated monooxygenase, calponin and LIM domain containing 2)
- HSP90AA1 (heat shock protein 90 alpha family class A member 1)
- MAPK8IP2 (mitogen-activated protein kinase 8 interacting protein 2)
- RPS6 (ribosomal protein S6)
- NPM1 (nucleophosmin 1)
- CDK4 (cyclin dependent kinase 4)
- RPS3A (ribosomal protein S3A)
- RAF1 (Raf-1 proto-oncogene, serine/threonine kinase)
- SMAD1 (SMAD family member 1)
- PTPA (protein phosphatase 2 phosphatase activator)
- CDKN2B (cyclin dependent kinase inhibitor 2B)
- CDC42 (cell division cycle 42)
- HNRNPUL1 (heterogeneous nuclear ribonucleoprotein U like 1)
- PCBP1 (poly(rC) binding protein 1)
- PDGFRA (platelet derived growth factor receptor alpha)
- SRPK1 (SRSF protein kinase 1)
- RPS28 (ribosomal protein S28)
- MAPK8IP1 (mitogen-activated protein kinase 8 interacting protein 1)
- RASSF1 (Ras association domain family member 1)
- HSPD1 (heat shock protein family D (Hsp60) member 1)
- MAPK12 (mitogen-activated protein kinase 12)
- PKN1 (protein kinase N1)
- RPL4 (ribosomal protein L4)
- NFIC (nuclear factor I C)
- CCND2 (cyclin D2)
- LRRK2 (leucine rich repeat kinase 2)
- ARNT (aryl hydrocarbon receptor nuclear translocator)
- RPL28 (ribosomal protein L28)
- MAP2K5 (mitogen-activated protein kinase kinase 5)
- MAD2L2 (mitotic arrest deficient 2 like 2)
- SPAG9 (sperm associated antigen 9)
- FGFR4 (fibroblast growth factor receptor 4)
- PTEN (phosphatase and tensin homolog)
- FZR1 (fizzy and cell division cycle 20 related 1)
- FOXL1 (forkhead box L1)
- RPL19 (ribosomal protein L19)
- MAPK8IP3 (mitogen-activated protein kinase 8 interacting protein 3)
- ALDOC (aldolase, fructose-bisphosphate C)
- MAPK3 (mitogen-activated protein kinase 3)
- RPL24 (ribosomal protein L24)
- ARRB1 (arrestin beta 1)
- MAP3K4 (mitogen-activated protein kinase kinase kinase 4)
- RPL29 (ribosomal protein L29)
- BUD13 (BUD13 spliceosome associated protein)
- MAP2K3 (mitogen-activated protein kinase kinase 3)
- TEAD2 (TEA domain transcription factor 2)
- MAP3K5 (mitogen-activated protein kinase kinase kinase 5)
- TRIM25 (tripartite motif containing 25)
- TUBB3 (tubulin beta 3 class III)
- TGFB1 (transforming growth factor beta 1)
- HSCB (HscB mitochondrial iron-sulfur cluster cochaperone)
- SLC25A5 (solute carrier family 25 member 5)
- SRPK2 (SRSF protein kinase 2)
- RPL13 (ribosomal protein L13)
- HOXB9 (homeobox B9)
- MAP3K3 (mitogen-activated protein kinase kinase kinase 3)
- BECN1 (beclin 1)
- CDKN2C (cyclin dependent kinase inhibitor 2C)
- HNRNPL (heterogeneous nuclear ribonucleoprotein L)
- EPHA2 (EPH receptor A2)
- ANKRD17 (ankyrin repeat domain 17)
- ERBB2 (erb-b2 receptor tyrosine kinase 2)
- TP53 (tumor protein p53)
- MAPK14 (mitogen-activated protein kinase 14)
- MYH6 (myosin heavy chain 6)
- TRIP12 (thyroid hormone receptor interactor 12)
- SMAD3 (SMAD family member 3)
- DUS2 (dihydrouridine synthase 2)
- NUCLEOLIN (nucleolin multifunctional protein)
- ELK1 (ETS transcription factor ELK1)
- DDX24 (DEAD-box helicase 24)
- EGFR (epidermal growth factor receptor)
- YWHAZ (tyrosine 3-monooxygenase/tryptophan 5-monooxygenase activation protein zeta)
- DHX9 (DExH-box helicase 9)
- NF1 (neurofibromin 1)
- STK11 (serine/threonine kinase 11)
- APP (amyloid beta precursor protein)
- KAT2A (lysine acetyltransferase 2A)
- MYC (MYC proto-oncogene, bHLH transcription factor)
- LATS2 (large tumor suppressor kinase 2)
- GLIS2 (GLIS family zinc finger 2)
- RPL30 (ribosomal protein L30)
- DDX5 (DEAD-box helicase 5)
- FOXA3 (forkhead box A3)
- CBLC (Cbl proto-oncogene C)
- RPL3 (ribosomal protein L3)
- PLCB2 (phospholipase C beta 2)
- MAP3K2 (mitogen-activated protein kinase kinase kinase 2)
- RPS26 (ribosomal protein S26)
- CDK9 (cyclin dependent kinase 9)
- ZNF598 (zinc finger protein 598, E3 ubiquitin ligase)
- MAP2K6 (mitogen-activated protein kinase kinase 6)
- TAOK2 (TAO kinase 2)
- SNW1 (SNW domain containing 1)
- KDELR2 (KDEL endoplasmic reticulum protein retention receptor 2)
- FOXS1 (forkhead box S1)
- RPL21 (ribosomal protein L21)
- U2AF2 (U2 small nuclear RNA auxiliary factor 2)
- TARDBP (TAR DNA binding protein)
- RPL7 (ribosomal protein L7)
- HIF1A (hypoxia inducible factor 1 subunit alpha)
- BRAF (B-Raf proto-oncogene, serine/threonine kinase)
- GOLGA2 (golgin A2)
- NF2 (NF2, moesin-ezrin-radixin like (MERLIN) tumor suppressor)
- AURKA (aurora kinase A)
- TINF2 (TERF1 interacting nuclear factor 2)
- ILF3 (interleukin enhancer binding factor 3)
- TERT (telomerase reverse transcriptase)
- HNRNPK (heterogeneous nuclear ribonucleoprotein K)
